Relations of Homo sapiens RPS25P8 in curated interaction databases, through Pathway Commons

RPS25P8 interacts with EWSR1 (BioGRID) [PMID 24999758].